microRNA set: Renal insufficiency
Species: Homo sapiens
Database: miEAA, MNDR precursor

microRNAs (20):
- hsa-mir-641
- hsa-mir-662
- hsa-mir-545
- hsa-mir-1287
- hsa-mir-1236
- hsa-mir-511
- hsa-mir-769
- hsa-let-7b
- hsa-mir-1247
- hsa-mir-589
- hsa-mir-611
- hsa-mir-600
- hsa-mir-582
- hsa-mir-619
- hsa-mir-935
- hsa-mir-1180
- hsa-mir-654
- hsa-mir-155
- hsa-mir-635
- hsa-mir-627
